Organism: Homo sapiens
Source: miEAA, miRTarBase mature

microRNAs (1):
- hsa-miR-106b-3p

microRNA set: ADAMTS2
